# Reye syndrome

Organism: Rattus norvegicus
Source: Alliance of Genome Resources disease annotations
Evidence codes: IEA electronic annotation; IEP expression pattern

A syndrome characterized by acute brain damage and liver function problems. It has been associated with aspirin consumption by children with viral illness, although it also occurs in the absence of aspirin use.

Associated genes (2):
- Alb (albumin): marker, IEP PMID:25162205
- Txnip (thioredoxin interacting protein): implicated via orthology, IEA based on Txnip (Mmu)

Identifier: DOID:14525
Synonyms: adult Reye's syndrome; Adult Reye Syndrome; Fatty Liver with Encephalopathy; Reye's Like Syndrome; Reye's syndrome; Reye Johnson Syndrome
Parent terms: is a syndrome; is a Metabolic Brain Diseases; is a steatotic liver disease
